Organism: Homo sapiens
Source: miEAA, miRTarBase mature

microRNAs (17):
- hsa-miR-103a-3p
- hsa-miR-130b-5p
- hsa-miR-16-5p
- hsa-miR-186-5p
- hsa-miR-203a-3p
- hsa-miR-25-5p
- hsa-miR-377-5p
- hsa-miR-4252
- hsa-miR-4282
- hsa-miR-4537
- hsa-miR-455-3p
- hsa-miR-4635
- hsa-miR-6086
- hsa-miR-6499-3p
- hsa-miR-6516-5p
- hsa-miR-658
- hsa-miR-8084

microRNA set: HELZ
